Organism: Homo sapiens
Source: HGNC gene groups

Members (3):
- LARP7 (La ribonucleoprotein 7, transcriptional regulator)
- MEPCE (methylphosphate capping enzyme)
- RN7SK (RNA component of 7SK nuclear ribonucleoprotein)

Gene group: 7SK snRNP complex
In molecular biology 7SK is an abundant small nuclear RNA found in metazoans. It plays a role in regulating transcription by controlling the positive transcription elongation factor P-TEFb. 7SK is found in a small nuclear ribonucleoprotein complex (snRNP) with a number of other proteins that regulate the stability and function of the complex. References: PMID:28254838, PMID:28431135.
Identifier: HGNC group 1676
Parent terms: subgroup of P-TEFb complex subunits
